Kinase: CK1E/Csnk1e
Species: Mus musculus
Database: PTMsigDB
Category: kinase substrate sites curated by PhosphoSitePlus

Substrates and sites (5):
- Per1 (period circadian clock 1): S661; S663
- Lpin1 (lipin 1): S483; S487
- Dnmt1 (DNA methyltransferase 1): S146
- Per2 (period circadian clock 2): S659
- Ppp1r1b (protein phosphatase 1, regulatory inhibitor subunit 1B): S130
